Factor: SIRT6 (sirtuin 6) (part 1 of 7)
Species: Homo sapiens
Database: GTRD 20.06
Method: at least one ChIP-seq meta-cluster of the factor in the promoter, -1000 to +100 bp from the transcription start site

Bound genes (18171):
ENSG00000255318, MAP2K5-DT, AC006538.1, ENSG00000271980, SLC38A8, NEDD8, SNIP1, SLC71A3P, RN7SL605P, LOC100130587, AC073314.1, CCDC187, ENSG00000259843, SH3TC2-DT, GPSM3, CEACAM7, AC064805.1, NDUFB2-AS1, SCAMP3, CUX2, TAFA5, CYB561A3, ENSG00000256103, ATIC, RRP9,
MDGA1, BIRC3, ENSG00000225938, SNRNP200, QPCT, PGM5, PCYOX1, ENSG00000158747, RPL7A, TAF6L, MOB3C, PLAGL2, MEIS3P2, TPH2, MRAP2, FECH, ENSG00000271466, PCDHAC1, CLEC4M, SIDT1, ENSG00000276958, MAGI2-AS3, MIR4717, ENSG00000260851, KCTD5,
SIX2, LOC101928499, POLG, ENSG00000215440, ENSG00000279610, SLC75A1, PTRHD1, AGTR1, SPACA4, RGS11, GNL3, HSP90AB7P, JAZF1, AC134312.4, USP27X, OXSM, GGT7, MIR4261, AC234917.1, AC084871.1, ENSG00000133961, MAPK1, ENSG00000220960, RFFL, AC024941.1,
ENSG00000253320, FAT4, MYDGF, ASB16, CCND3, AC098484.2, NACC2, ADGRE3, RPL15, CFAP418, C19orf85, LSS, IFNGR1, AC011477.3, ZNF536, ENSG00000264300, WFDC1, CFAP57, PLOD3, MIR3155A, DTNBP1, IMMP1L, NEBL, TEX41, TET1,
GPR4, RAB4B, MISFA, CEP97, NAA80, CNKSR3, ANAPC15, RAD9B, ZNF559, ZNF142, HYLS1, RPLP0P2, ENSG00000279692, MTA2, CSF3R, CYB5R3, ALDH1L2, RNU6-46P, ENSG00000249421, CEPT1, PRRG2, TRAF3, BARD1, EMC10, MMUT,
MAPK6, SLC22A15, ENSG00000267280, ENSG00000253702, CHD1L, ENSG00000219790, GPX1, PLEKHA3, ANKRD50, RAP1A, BANK1, ATP6V0E2, MT-TF, CDK17, TMEM18-DT, TECR, FAM86B2-DT, SP140, WDR11-DT, GCA, CYP2U1-AS1, NDRG2, RNU6-892P, ENSG00000124593, YARS1,
ENSG00000242337, CERK, NKX6-1, ENSG00000151067, ATAD3C, FBXL20, WDR5B, ZNF70, RPS15A, CTPS2, LOC100128079, ENSG00000258256, ARHGEF18, SBDSP1, ENSG00000227838, ZC3H6, ENSG00000280177, NSG1, OCEL1, OLA1P2, CDHR3, SPHK1, RNFT1-DT, CASZ1, SLCO5A1-AS1,
BCL11A, FAM117B, SPATA13, NBPF3, GUSBP11, CDH4, INAFM1, MTIF2, CHRM3-AS2, GAS2L1, SANBR, SENP8, UTP23, JAM2, ENSG00000258186, RPL22L1, ATP6V1C1, CCDC191, AC092634.4, WDR31, ZDHHC20, GSN, ESF1, DRAM1, ENSG00000186493,
LTBP3, KLRG1, ENSG00000223485, ZNF558, DIAPH2, LINC00106, ENSG00000242307, PPP2R5CP, TRAV35, AC100778.3, EXOC4, CEP43, CLPSL2, RFX5, PAQR5, AC079949.2, ZNF839, MAT2A, ENSG00000224988, CHAD, ENSG00000248999, LINC01824, TNPO1, FAF2, MTG1,
ENSG00000251322, ZNF629, TXNIP, SLC30A6, FZD6, BOC, PGGHG, KIRREL3-AS3, ENSG00000223725, MIR4757, SLC26A10P, ZNF143-AS1, SF3A3, APP, ENSG00000280187, PRSS58, SCN3B, LOC124908064, ATP11A, EEF1A1, HSPA7, DELEC1, ENSG00000250666, LINC01962, SENP5,
ALKAL2, DDX18P3, SMAD9, PAX6, PML, ENSG00000269954, COMMD2, WDR82, GRAMD4, AC005746.2, FKBPL, GHSR, IKZF4, TIMCC, H2BC17, NLRP2, AXDND1, EPHA3, MID1IP1, VSNL1, LINC01465, TMEM38A, NIFK-AS1, ABLIM3, MAP3K5,
ST3GAL2, TDRD6, ACBD3, ENSG00000255193, PDE9A, WARS2, NDUFB2, KLHL36, NEPRO-AS1, CRY2, ENSG00000274256, RAB28, MIR5691, RP9, ELK3, ENSG00000215006, MECR, SUGCT, ADCK5, SNHG20, RPS6KB1, BTRC, MTND5P11, ENSG00000260036, SLC18A3,
PLEKHG1, MIR210, C16orf95-DT, ZNF775, AC005277.1, HOXA6, ENSG00000267477, KCND1, NRK, ENSG00000240579, LRRC8A, SMIM1, ZCCHC18, LINC00445, MX2, EVX1-AS, NOL11, CCPG1, TRGV5, ZSCAN9, CYLD, ENSG00000283133, PITHD1, NFKBIZ, SNORD37,
KNL1, E4F1, CHP2, CYP11B1, ENSG00000233723, ANP32E, TCF7, HOXB-AS4, NMNAT3, ENSG00000266969, PSMD11, ENSG00000224459, CTBP1, ACTN4, RNA5SP18, MYEOV, ENSG00000274919, AC068134.2, ARHGAP39, NCBP1, AC009812.1, ITGB1BP1, AFDN, AC004522.3, DEPDC1B,
RNU6-132P, MICU2, AC244517.9, MAPK13, ACHE, LINC00602, VCP, ENSG00000236686, ASAH2B, SOWAHC, PILRB, ZSCAN16-AS1, ENSG00000283143, RN7SL221P, EZR, MCIDAS, KYAT3, ENSG00000242908, ANLN, PRR16, BRD10, FCN3, MYPOP, HTRA1, MISO1,
DGCR2, AC090023.2, KLHL2, ENSG00000254373, ZNF213-AS1, PMS2, PABPC1, ANKRD29, VARS1, FOSL2, ADRA2C, RPS9P2, KALRN, SLC39A11, USP2-AS1, FAM78A, SMARCAL1, ENSG00000224066, TRIM14, SP3, ZBTB47, NELL2, HINT2, HERPUD2-AS1, AC134772.1,
ENSG00000254554, LDLRAD4, BMP2K-DT, CHMP1B, CFAP298-TCP10L, SPG21, ISY1-RAB43, MACF1, ENSG00000260282, GPN2, SUGP2, HSD17B6, PVT1, ENSG00000260641, RPL23A, BAZ1A-AS1, KCNJ10, PRPF3, KCTD11, ELOVL5, DUSP16, CABYR, SMAD6, AC008897.2, ENSG00000233850,
STRN4, C1orf220, ENSG00000276538, RAD54L, MRPL32, RNF144B, ENSG00000264538, FABP5, PPP4R3A, PTRH2, ENSG00000249319, AGPAT5, PLEKHG5, YTHDF1, ENSG00000227586, RPGR, LINC02639, AL049796.1, RNU6-307P, FOXJ1, LARP6, ENSG00000264920, MTCH1, EPRS1, ZNF800,
GMIP, STPG3-AS1, RCL1, ADAM22, ENSG00000280046, NDUFA6-DT, FBF1, B3GALNT2, ENSG00000259171, ADSL, ENSG00000255254, FAM169A, ARHGEF28, NFATC1, CCDC102A, LOC105370103, AC078909.1, GP5, SNX27, GNB1L, TRPA1, SRGAP3-AS2, NCKAP5L, TDRD5, STX11,
AC090826.2, SEPTIN10, AC004584.1, MEGF10, UPP1, PLCL1, ENO3, PDZD8, NFATC2IP, OXA1L, MEGF6, C2CD2, ACAA2, ENSG00000271698, LNPK, AC116351.2, SLC67A1-AS, TNFRSF4, FRG1JP, ENSG00000236323, ZNF236-DT, CACNG5, RAB35, ZAP70, PER2,
ZHX3, GPR101, ATP6V0B, DNPEP, DLK2, CDH3-AS1, ZNF652-AS1, GALP, C1orf52, PURG, RAPGEFL1, TMEM97, MIR615, RPL21P114, EHD3, EIF1AD, FAM21EP, ZNF75D, PTH2R, CNGA1, ENSG00000251131, ENSG00000219700, TRIP12, ENSG00000232455, CNIH4,
ENSG00000246100, ADAMTS19, THUMPD3-AS1, POLR1C, SYCE2, COPS9, HSPA14, ENSG00000278822, PREP, DTYMK, MIR574, GPR37L1, ACADL, REXO1, TRMT44, RCHY1, QARS1, ENSG00000248235, B4GALT5, U2SURP-AS1, TOP2A, CORO1B, HDAC4-AS1, MTCO2P17, ZNF280D,
DCUN1D3, SDCCAG8, AP001062.1, ENSG00000259257, ANKZF1, ENSG00000234426, RP9P, BCL9, MIR4281, BATF3, AP3S2, CLDN15, Z93930.3, CRB1, ZNF606, SAXO4, SRPRA, DDX19B, MIR202HG, ENSG00000198948, UBR3, ENSG00000203546, DHCR24, ITGA2, LOC102723335,
AC083906.3, ENSG00000270344, ENSG00000278966, ENSG00000269590, SGSM2, STOM, ENSG00000253258, TMEM248, SPOPL, ENSG00000224702, LRP1, RAX, SLC8A3, LINC01524, SSBP3P5, ZNF677, NT5M, AC115099.1, GSS, HDDC3, NETO1, ZNF541, ENSG00000279036, IGKV2-4, KANK2,
ENSG00000204528, STK38L, NXPH2, ENSG00000260992, LINC00690, MIR6832, GNG5, HCK, SNAP91, ENSG00000232273, AL162171.1, IMP4, UBE3C, TTC7A, ENSG00000253390, BIRC6, ERN1, RMI2, RNA5SP88, ENSG00000256221, ARPP19, FGF12-AS2, MIR378D2HG, HSBP1L1, NUFIP2,
R3HDM2, PPP1R11, RFC2, AL356859.1, ENSG00000260219, TUBG2, TFF1, VPS13B, PITRM1, STPG1, TDRP, IFT54, ENSG00000228420, NDUFV2-AS1, USP4, ADAMTS13, POMT1, HMG20A, MIR548AL, ENSG00000222397, HID1, ZBTB20-AS5, NXPH3, TUBGCP6, AP005131.4,
TRIM9, ZDHHC17, RNU4ATAC, DPY19L2P2, KRT7, CHRNB2, COL8A2, EIF5, AFMID, ZNF581, ENSG00000268061, LAX1, RN7SKP222, LOC100420800, ENO2, AC019193.2, MIS18A, AC025810.1, TSC2, PTGFR, MIR193A, MIR1237, IRGQ, ZNF414, MAP4,
TMEM42, ENKD1, CROT, ENSG00000233797, USP22, CRACR2A, AC110285.2, FBXL15, HSPB2-C11orf52, OPN3, SOD2, RPS18P10, BMI1, SLC25A39, ESR2, ENSG00000231707, OTUD4, BLTP3A, GJB6, PTCHD1, RN7SL147P, SLC47A2, SDHAF1, RNU6-548P, MYZAP,
CCNY, ENSG00000263293, ADGRL2, WIPF1-AS1, RAPGEF1, AC093249.2, TRIR, OR8B12, ENSG00000268643, NRP1, AC090360.1, F8, ENSG00000280422, SLC25A3, AC092807.3, ROM1, NR2F2-AS1, TAF8, ENSG00000227832, ZNF268, TSEN54, LRRD1, CELSR3, ENSG00000263020, SAT2,
ZNF628, HES1, ZDHHC23, ELAVL1, CORT, XPO5, RTCB, NUDT2, ZNF33A, FGD6, AC242426.2, MIOX, DMC1, TTC38, PRR23E, ENSG00000255568, ENSG00000263809, SCN1B, ELMOD1, FOXP2, Z97192.3, ENSG00000227685, PIK3CD-AS1, GADD45G, CKB,
ENSG00000260608, SNORD24, ENSG00000260018, ENSG00000237854, FNIP1, CA13, DLX6, AC097639.1, ZCCHC9, INPP5B, LOC102724087, ENSG00000229048, TWF2, NEGR1, ELAC1, TRIM24, JMJD8, ZGPAT, AMH, TSPY26P, UBAP2, ENSG00000283549, SOS1, ERBIN, GFOD2,
SLC16A6, RABEP2, AC120498.9, TRAF7, PCNT, OGFRL1, PYGB, ZNF266, ENO1, KCNIP2-AS1, UBOX5, CWC22, RNU6-103P, RPL21P91, POFUT1, MRPL51, SYK, GIPC2, GSG1L2, ARC, PROSER3, FGF12, SCTR-AS1, TIAM1, ZNF740,
AP001271.1, ASTN2, CNOT6, RPL13P5, ATP2B1, ZNF823, ENSG00000259788, PFKFB3, ENSG00000275294, KCNK1, JTB-DT, SHMT1, MOBP, AL355482.1, TOR3A, F3, TACC3, SIX4, AL392172.1, RASSF4, ENSG00000258655, PPM1M, SYPL2, RACGAP1, ENSG00000276304,
AC021549.1, CHAC1, IGF2, NXF1, TOMM7, DNAJC9, AC068790.7, ARHGEF40, DPP9, LINC01757, KDM4A, NCEH1, P3H4, COG3, PSMB5, FA2H, KLHL11, AC246787.2, NDUFAF4, ENSG00000112541, ENSG00000235944, PHF20, NAALADL2, DNAJC3, ATP10D,
SNHG5, MIR6729, DCAF6, CREBZF, PARS2, WASHC2C, RBM11, LOC105377730, AC034213.1, NUP210L, MRTFA, EMC9, FAM184B, FUNDC2, AC010525.1, C2CD5, CALML4, ERICH5, DENND5B, ENSG00000251450, LOC101927702, GMPR, ENSG00000255585, ISG15, CDS1,
ILRUN-AS1, TRAM1, CHODL, H2AC17, CRPPA-AS1, USP44, SCLT1, HADH, MRPS31P5, ZNF267, ZBTB26, RNU6-235P, EGFLAM, Z98885.3, G0S2, LOC642361, SARAF, ZNF517, TRPM5, PCDH10, LAGE3, GTF3C2, ENSG00000230821, NAT10, ENSG00000244649,
ARMC10, ALDOA, AC012615.4, HIGD1A, DNMT3B, YY1, ARPC4-TTLL3, SPTSSA, LYPD6B, ENSG00000223836, PLPP3, DHCR7, COL5A1, BCRP8, AL136360.2, CHCHD3, PDE2A-AS1, CATSPER2P1, CCR10, PDE1C, MTND5P41, PLGRKT, TRPM2, ZFYVE9, EIF2AK3,
EMC1-AS1, ENSG00000267750, PXT1, AP000439.3, USP45, PCDHGA2, AC099499.1, FBRSL1, AL359878.1, ZBTB35, CCDC62, ZBTB12, AC003043.1, A3GALT2, AP001412.1, GRB2, SCYL2, CEP95, PDIA4, AP000347.2, LPCAT1, SPPL2C, FAAP20, EPDR1, AC074138.1,
QPCTL, ENSG00000279363, TAF7L, CACNB1, NTN5, LRP11, SOCS2-AS1, VWA8, AC073912.1, ALYREF, ENSG00000280426, NHLRC3, PSMA7, ENSG00000255136, RORC, ADRA1D, RBCK1, CLUHP3, MIR3177, RTN2, STARD5, CBFA2T2, STAG3L5P, FKBP4, GEMIN5,
CXCL12, MAST4, ENSG00000267312, GRK3-AS1, ZNF860, ENSG00000279166, IL10RB, SLC2A4RG, DUSP9, VPS26BP1, MIR4526, PPARD, ZNF571-AS1, RNPS1, SLC39A9, C2orf42, CEP19, ENSG00000253887, MUC20, ADAMTS16-DT, SPECC1-DT, YWHAQ, LOC124905119, TMEM184C, CKMT2,
RNU6-92P, RSPH1-DT, CYB561D1, APBB3, TAX1BP1-AS1, ENSG00000267129, C5orf22, MIR6871, AC091271.1, ULBP3, EPS8L1, SLC9D1, ALPK1, CDCA2, ZIC2, CUL7, ENSG00000187870, ZNF287, ELOBP2, RPP38-DT, DTNB, ENSG00000267751, CROCCP2, TIPRL, CADM2,
ENSG00000272645, TNNI2, AC008608.2, DGLUCY, PITX2, ENSG00000270673, ENSG00000260493, RPL26P34, SEPTIN8, NUP214, AC104129.1, NCAM2, IL12RB2, ARL4D, ZNF350, SCARB1, SCN4B, TRIO, ARHGAP29-AS1, TRUB2, ABCF2P2, TEN1-CDK3, UPK1A, ZNF121, BTG1,
BRPF1, ADM, DNMBP, COX17, TLCD4-RWDD3, ENSG00000241990, VPS51P10, ENSG00000283422, TTLL3, ENSG00000259285, ENSG00000266188, DNAJC8, VAMP1, E2F4, GUSBP12, ENSG00000266904, AC026992.1, PDE4B, ENSG00000212541, LCAT, ALDH1A2, ALDH3B2, AC004803.1, C7orf25, PGM2L1,
MIR597, MACROD1, CAPN1-AS1, AC098934.4, AP003555.2, SLC60A2-DT, RILPL1, RNF10, SNHG25, NID2, TIMP1, H2AC10P, SLC26A6, NCOA4, DCBLD1, EHBP1-AS1, OPRK1, PARVB, ENSG00000228007, ATP1B2, ENSG00000257389, ZBTB14, NKX2-1, AC005379.1, CYP2E1,
ARFGAP3, AL035706.1, DUT, SPTSSB, MAN1B1, ETV7, BCAT2, AZU1, WHRN, PCBP4, SLC9A9-AS1, HSF1, VN1R106P, SPPL3, CPEB1, MINDY4, WBP4, PROP1, ENSG00000268892, AVPR1B, GEMIN8, LOC100419572, KDM6A, ENSG00000203804, HSP90AA1,
ALDH1A3-AS1, SH3RF1, KCTD21, ZNF568, RGS10, LCN10, RUMY1, MANEA, CDCP1, SHROOM2, NUP35, ZMAT1, HSPA8, RAD21, FO704657.1, KANSL1-AS1, RNASEL, FAM3B, KRT18P61, CYP4F3, MTUS2, ENSG00000231711, ENSG00000235280, ENSG00000272661, ENSG00000270598,
ATP2B3, MESTIT1, ENSG00000267426, HLA-F-AS1, IQCE, ENSG00000245281, GLT1D1, FAF1-AS1, PRMT5, POLR2H, AP001432.1, TAP2, MTNR1A, L3MBTL1, CD22, FLJ46284, LGALS3BP, THAP7, LINGO1, EEFSEC, WDR53, PRKD3, CMTM6, PTK2, ASB18,
IL3, CDK9, NKX2-2, AKT1S1, H2AC25, ENSG00000230641, ZNF205, MBD3L1, TCEA3, GATA3, MIF4GD, PRDM16, TTC31, TRIM50, NUTM2A-AS1, PDCD4, ALG1L10P, LINC02249, SNORD1C, GPC2, UBAP1, ENSG00000235964, RPL26, GOPC, ENSG00000253564,
SNX9, ENSG00000271340, SCARNA2, DCAKD, ARHGEF26, MITD1, MYO1A, SUV39H1, PYGO1, FZD9, SLC39A7, HSPA6, ENSG00000267336, PARG, INSC, RNPC3-DT, HNRNPUL1, IGLV5-48, POM121L2, CBX3P2, SLX4, NUDT11, ENSG00000256804, MEGF11, RIT1,
AC131157.1, CCDC121, EMG1-1, NR5A1, AC012254.3, LINC01391, HIVEP2, IPO11, EFCAB7, YBEY, PABPC1L, ZC3H15, RINL, ENSG00000239455, SDR16C5, ENSG00000253379, PKN3, FOXC2, CSKMT, ENSG00000224361, PAK3, SARS2, ADCY9, VAMP4, TRIP13,
PPM1K, RBM5, CCT4, OSGIN1, IL1RAPL2, HLA-DPA1, C11orf96, ENSG00000227241, ADAMTS1, RN7SL525P, DUSP7, ENSG00000270587, ITGB3BP, ZNF615, LOC107985535, NUDT16-DT, FMC1-LUC7L2, ENSG00000254883, HMGCS1, PCLO, GRID2IP, ST3GAL4, ENSG00000249494, LINC02432, SLC44A3,
ENSG00000229988, MAST2, TENT5C, ZNF783, LINC02043, EPHX1, ZSCAN26, ENSG00000120341, MAGI2, RN7SKP289, RALGAPA2, PAK1, CLMN, AC011495.3, WNT5A, ENSG00000258357, TMEM208, TUBB4A, TOB2, ITGA1, MTREX, BCAT1, ENSG00000265028, SSR2, MIIP,
ENSG00000277878, GOLGA8B, SARNP, LOC105378482, SLC19A4P, BAHD1, ARHGEF39, HIGD2B, ZC2HC1C, MINDY1, MT-TA, GIGYF2, AL121580.1, MIR5696, SNRPD2, AC009336.2, RAD51, HEXIM2-AS2, TRAPPC11, PGM5P2, GPR37, ENSG00000263934, THAP5, AC008799.2, AC104071.1,
ANKFN1, NCBP2AS2, ENSG00000267125, CCDC28A-AS1, ATG9A, NUTM1, ELP5, ENSG00000233509, MIR6763, CHORDC1, FANCD2, CYBC1, ANKRD10, IFT122, PUF60, INTS14, SIGLEC1, RN7SL434P, AC008067.1, AC009133.3, CRYZ, CENATAC, ATP6V1H, IGLV3-7, ENSG00000258529,
CHCHD10, ENSG00000204055, SH3BGRL2, AGFG2, MAPK4, MEX3C, MIR4294, ANKRD13C, RPS6KB2, AC008764.6, ENSG00000224277, TALDO1, SRP14, COLEC12, UBE2D2, TMEM40, LPIN1, AC018926.3, ASTE1, ENSG00000270475, HMOX2, DLST, IGKV3D-11, ENSG00000227499, BTLA,
AL021878.2, GPRASP1, STK32C, LOC105374910, ENSG00000231470, DRC5, LTF, AC099681.3, XAGE5, EPB41L3, ZNF438, SLITRK2, SLC47A1, SGTA, ARL6IP4, HEY2, TMEM86B, MVB12A, AKAP8P1, AC211433.2, CNPPD1, EHD1, BBC3, ACOT8, DYSF,
SNHG15, LRATD1, ZSWIM4, SDC2, RPL10AP9, DDX59, RNVU1-4, ZNF274, AC068831.6, PDZD2, CD300LG, ENSG00000260285, RSPRY1, ANKRD26, CCZ1B, KBTBD13, LRRC28, HDAC6, ZFP42, GALNT7-DT, RIPOR3, WRNIP1, AL023803.3, H2AC12, ZNF653,
RC3H1-DT, OR7E47P, CD163L1, ENSG00000280334, FBXO48, ENSG00000267629, AC145207.7, ROBO2, CSNK1G2-AS1, SH3BP5-AS1, CLN5, RNASE11, ENSG00000267287, TTC12, TMEM219, DNAI7, ATG7, PDCD11, RBAKDN, LINC01607, SCAMP2, FOXRED1, TLCD5, ENSG00000213232, C11orf58,
ERI3, ZNF136, AC005614.1, BRD3, KBTBD11, FKRP, ADCY4, SDF2L1, SMO, ARAP2, ENSG00000227195, AC044839.2, ENDOV, DENND1B, SSU72-AS1, LINC00881, CPLANE2, U47924.1, MIR200A, ENSG00000180071, H1-8, TMEM121B, RNU6-245P, ANKRD36, HYAL3,
ZC3H11D, LILRB3, WIPF1, ANKRD55, CD27-AS1, RBM14, ASIC1, PPM1A, CYBA, ZNF668, PPP1R1B, RNF182, MYBL1, TICRR, SEMA6D, LINC00641, ALAS1, PPIAP91, SMG6, TMEM169, GPSM2, SLC25A36, MICAL2, GMPPA, ECE2,
DUX4L18, ENSG00000233118, R3HCC1, NR2E1, GPR6, SUN2, ZIC1, MIR6746, SRSF6, PKIG, TMEM65, HNRNPAB, SLIT2, AKR1D1, VTI1B, MIR1302-3, RPL23AP7, AC026202.2, AL592301.1, FAM53A, PSMD9, GLDN, ELAPOR2, LPP-AS2, RNU2-63P,
RPS13, C12orf76, RNU6-274P, TMEM176A, TAF3, TMEM269, COPS7A, SLC49A3, VCPKMT, DLX1, FTMT, MTERF1, GAD2, MIR4674, CDYL-AS1, CHPF, ENSG00000274024, ATP8B4, RORA, GOLGA2, KLF6, AAK1, MTFR1, ZNF286B, NUBPL,
STAG1, ENSG00000255508, MKI67, DLG5, LMO4, TBCB, PLK2, NPEPPSP1, RPS17, RNU7-90P, ENC1, ELOA-AS1, NUCKS1, ACOT13, RPS27L, KIR3DL2, PATJ, ENSG00000218350, MAP3K11, ASNSD1, A1BG-AS1, SLC9A7, COL25A1-DT, AL096701.3, NDUFS8,
AL133215.1, RASSF1, BHLHE41, GAS7, PPP1R37, PHACTR3, AC137579.1, PAQR6, ENSG00000250264, MAPK6-DT, TDRD7, PRR35, SYTL4, MUS81, AC020743.3, KAT5, TOMM5, CFAP68, MFSD6, DMAC2L, PLEKHA7, MYSM1, ENSG00000258924, TGILR, AC091729.2,
HOXD12, VPS53, UBR7, RPL7AP8, ADGRL1-AS1, LOC105377603, ENSG00000225914, SAE1, AL513327.1, AC100778.2, ENSG00000233189, PYROXD2, CEBPB, ENSG00000248015, AL161645.1, LPGAT1-AS1, ST6GALNAC6, ENSG00000267140, ZNF592, MCFD2, DCAF11, ZNF526, SLC26A2, LOC102724023, DCLK1,
NUBP2, RBPJL, SYNE1, RNASET2, LMX1B-DT, NDUFA5, DPAGT1, METAP1D, CHRAC1, VPS26C, AC132872.1, RPL36A-HNRNPH2, CWC25, TEDC2, LINC01818, TUBGCP2, ENSG00000241889, ZNF451, USP27X-DT, VIPR2, SCAF8, AC026124.2, RPS21, RBM33, SNORA26,
PCDHB2, COA6-AS1, AC090246.1, MIR5692A2, GPATCH1, TEX14BP, ASPHD1, PAG1, SLC22A31, AGO3, RPL10A, METTL14-DT, RABAC1, CLDN1, MTERF3, ADAMTS3, ENSG00000260927, ASAP3, C1orf122, RDM1, ENSG00000270705, PTPRM, AC147067.1, THOC1, CCER1,
SOX2-OT, PIP4P2, ENSG00000253582, ENSG00000274173, SPOCK1, JAK2, ENSG00000131885, GEMIN2, CLDN16, MIR4492, POU2F2, ATF7IP, PDZD7, SECTM1, RAB3IL1, ENSG00000227994, VTRNA1-1, TAGAP, EXOC8, NPPC, ENSG00000187172, DCUN1D5, AL136369.2, ZNF574, NCBP3,
ENSG00000278106, ARFRP1, DNAAF11P1, KRT78, AC027449.1, VN1R51P, MT3, SAC3D1, ACVR2A, CEBPZ, FNDC4, HLA-J, PRELID1, KCNK15, WFIKKN1, ACSL3, ETS1, MNT, ENSG00000198526, MIR3907, MYO7B, INPP5D, SPECC1L-ADORA2A, MIR8057, HMX1,
ENSG00000275503, CLK1, AKAIN1, AC005920.1, ENSG00000264845, ADAMTSL4, DNAJA4, PROS1, GOLGA7B-DT, MYCBP, MAP3K21, AC019131.1, VGLL2, STON2, KCNJ14, SFT2D1, TULP4, PGPEP1L, ENSG00000224311, RIGI, BX005019.1, ENSG00000244301, FKBP10, SEMA5A, CLIP3,
CHD6, SGK3, ENSG00000196295, AC079193.2, EDEM2, S1PR2, KRT18P32, CEBPA-DT, ENSG00000279806, AL360270.2, FREY1, ENSG00000253242, MED12L, RTP4, SYT1, ENSG00000258504, DDX56, ANPEP, ENSG00000249846, GNPDA2, RNA5SP393, CHD5, CCDC140, TMEM17, AL109976.1,
MYH9, ERLEC1, ZNF264, LINC00629, DMAC2, SMDT1, SYCE1, MRPL10, AP000233.2, ATG9B, SNORA17A, ENSG00000228953, TPI1P2, AL583803.1, RBBP8, HTR5A, COL12A1, AC234772.2, STAG3, ENSG00000257924, ITPRID1, RNU6-490P, DKC1, LIN28B-AS1, CDC37,
ENOX1, AQP5-AS1, FRMPD2, C2CD4C, LEPROT, LNC-LBCS, NEK4P2, VAV3, COPS8, ENSG00000267395, MIR642A, ICA1, ECE1, PXDC1, HEXIM2, ASIC3, AL391069.3, EVA1B, ENSG00000224237, MAPK10, PYGL, TRAPPC5, ENSG00000243621, INTS15, ERCC1,
ZNF775-AS1, PRR19, THEM6, SAYSD1, AC002401.1, GNGT2, MIR4522, PRKCQ-AS1, GART, PEX5, YIF1A, LIMK1, STAC2, EIF2AK3-DT, LRRC56, ENSG00000263146, UTP18, ENSG00000261242, ENSG00000273151, ENSG00000283529, ENSG00000274086, ENSG00000278954, NR3C2, SLC30A10, TMEM235,
PPP2CA, ENSG00000236262, MPHOSPH6, UBQLN1, HDAC9, AL353803.4, FLRT2, ATR, C6orf58, GM2A, SLC17A9, BCLAF3, AL392046.1, ENSG00000233766, EFHC1, PCDHGC3, TRIB3, H2AC11, ICE1, AC131902.1, PODXL, RASL10B, LRRC51, ENSG00000281873, BCL2L11,
CCDC150, SEPTIN1, ENSG00000223495, TINAGL1, CR936218.1, XRCC1, AL442128.2, MTRF1L, TCEA2, PIK3R5-DT, TBX18, AC005324.5, ENSG00000249967, OSER1-DT, NFU1, ZNF487, STAU1, LIG3, TNFRSF10B-AS1, EPS15-AS1, REPIN1, ATAD3B, NOPCHAP1, ENSG00000251445, ENSG00000226818,
ANKHD1, RBM48, FAM237B, DAXX, PPP1R10, SLC5A1, SEMA3C, PICALM, ENSG00000184414, ENSG00000271309, N4BP2L1, TTYH1, HCFC1R1, NUP153, ENSG00000270177, ENSG00000280033, NKX2-4, GTF2I, KDF1, ENSG00000226213, ENSG00000274637, CCDC3, LOC105370947, AC018553.2, ZWILCH,
RABGAP1L, USP38, MYBL2, TRMT61B, AC018450.1, DNMT3A, FH, LINC00240, MTCO3P12, DERL1, AL139246.1, LOC105374428, PRMT3, HPN, HAPLN4, PIN1-DT, ENSG00000279617, PTGES2-DT, HDGFL3, GRIK1-AS3, ARMC2, FYN, ENSG00000145979, TSNARE1, LOC124902537,
RPS16, HSD11B2, ENSG00000268723, BMP6, RNU4-39P, MROH5, ZC3H4, TNC, AP001109.1, GSK3A, RN7SKP210, PPIAP81, ENSG00000226912, GAB3, ATP2A1, AC093512.1, SEC24B, AMHR2, MED23, OLFML3, KRTAP12-3, CHUK, RTRAF, AC016550.2, EN2,
TMEM132B, AC113194.1, SCOC, LINC02908, AEN, SLC25A44, ITPRID2, DPM2, ESYT1, PDK2, FGFR4, TEX13C, ENSG00000203414, IQANK1, ALKBH6, CSRNP2, ENSG00000266950, ENSG00000283186, ENSG00000228791, ZNF467, NOB1, KCNK7, SNORD28, TSG101, EIF3I,
PIK3CB, RER1, PRKCZ, TIRAP, SLU7, CTSZ, KCNJ2-AS1, FKBP2, FTCD, PIMREG, OSBP2, ENSG00000253348, VEGFC, ENSG00000227773, AL359182.1, ACSL1, AKAP11, ADAR, PRMT1, OR6R1P, MTUS1-DT, WNT6, EPHA10, MIR4795, TRIM13,
ENSG00000259347, SNRPE, TTC9C, SLC35B3, ATOSA, MIR1258, RNU6-1238P, USP38-DT, VOPP1, LINC00622, VHL, KDM4B, AJ006995.1, GRPEL1, SPTLC1, APBA3, SUGT1-DT, ENSG00000225138, RCAN1, HSD3B7, AC093904.1, RPL23, ENSG00000251670, TEAD2, HAPLN2,
ELK1, AC073896.4, ADM5, MIR518C, ENSG00000272205, ENSG00000250385, TTLL11, DIAPH1, CDON, UBN2, NUCB2, AC008870.3, SPTAN1, LOC729732, MRPS22, CTSF, L3MBTL3, DPYSL5, ENSG00000272259, CRISP2, NT5E, LOC284798, CLINT1, WASF2, ENSG00000279601,
ENSG00000231441, GLMP, ENSG00000223716, DRC1, FOXN1, NR2C2AP, LRRC8D, SETX, FAM78B, MRPL40, YRDC, FLVCR1, COQ2, GGPS1, AC112236.2, CRYBG1, RSPH6A, MAP7, PPBPP1, RAMAC, ABCF3, AKR1C3, C8orf88, EEF1A1P39, DEPDC7,
DNAAF4-CCPG1, LINC00896, EXD2, SMC6, CGB7, SEPTIN5, BX255925.1, PAIP2B, HECW2-AS1, ZDHHC9, CD248, PROX1, LOC105370635, GPATCH3, SBSPON, CDK18, MIR4779, MRPS30, ENSG00000256353, VDAC3, TUBA1C, MIR6769B, KRTAP13-4, MAP1S, SCAF1,
FGF17, TAB2, DYNC1I2, DDX10, CIBAR1, GRHPR, SLC24A4, AC126763.1, ENSG00000257364, TMPRSS7, NME4, TNK1, TWNK, HEY2-AS1, GCOM1, ZNF367, ENSG00000243368, RPS6KA4, RFWD3, WDR26, PTENP1-AS, ENSG00000258197, MIR4676, LOC124900372, ACAP2,
CADPS2, RASA4, PKNOX2, CCNB1, CHMP1A, CTH, FOXN3, HIVEP3, CPVL, PIK3R4, ENDOD1, RTF1, PHLDA2, AC078846.1, TMEM14C, ICAM2, CITED2, MIR4263, ALG3, CLPP, NIPSNAP1, TOLLIP-DT, SCIN, DUSP11, ENSG00000250432,
ENSG00000245768, SLC41A1, ENSG00000271200, LINC00972, ENSG00000235901, SCGB2B2, CFAP46, SPMIP4, FCHO1, FBXL5, ZNF776, DACT2, PSMD14-DT, MIR132, DPY19L3, RNFT1, HOXA4, RPL35AP10, RPS15AP11, CLCNKA, CLTCL1, MSH3, CUX1, SMARCE1, KMT5AP2,
SHC2, MAP2K5, DGKI, SFSWAP, HEXIM1, PEX14, NKILA, ENSG00000255326, STX16-NPEPL1, RNU12, TMEM259, MRPS9-AS1, CHD1, ENSG00000236255, LRSAM1, BRSK1, AC006449.6, PPIG, COX6A2, MIR3659, PTH1R, ENSG00000238275, ATP5MFP1, RNA5-8SP4, ENSG00000261886,
LINC01664, ADAM17, NPM2, NUTM2B-AS1, PEX16, ENSG00000264340, TRIM59-IFT80, UQCC4, DNA2, TMEM132D-AS1, LOC100422671, STK16, AC245060.2, CSF1, NDUFAB1, ZNF501, BRD1, AL161891.1, SNX15, LINC01143, APOLD1, SOX18, AC025178.1, ENSG00000253552, ZNF10,
RLBP1, DICER1-AS1, ENSG00000256827, TAF1B, LCN15, TRGV2, SMARCC1, UBXN1, GATA5, DMGDH, AC016405.2, LOC102724159, BARX1, KLHDC10, EMC2, ZNF761, CCDC47, UST, ARHGAP30, PRPF19, ZCWPW2, ZNF211, EOMES, STK4, SWI5,
ENSG00000280053, SAFB2, GMDS, AL137856.1, FGFR2, PLS1, CXXC5, CASP7, RIMKLA, AIDAP2, MAP4K4, AC135050.5, FBXO39, RFX6, KDM1A, AC004528.1, ENSG00000237493, PPP1R12A, SF1, ENSG00000227416, AC011484.1, RNU6-9, SH3TC1, ZNF710, LYL1,
CDAN1, USP6, TMEM181, FUT1, SYT3, ENSG00000227589, ENSG00000266891, G2E3, OAZ3, PTCH1, SHF, AL357033.3, ENSG00000251368, POGK, HIRA, PTP4A3, BRSK2, NRDC, IRF2BP2, ENSG00000264834, PITPNA, AC103691.2, TREM2, SMARCD3, PPFIA3,
TM4SF18-AS1, PPIF, NOP56, AL442125.2, ENSG00000225028, RRM1, ZNF441, HPGD, ESCO2, DNAH11, MIR328, ENSG00000249738, UVSSA, ELMO1, FLJ16779, FLYWCH2, INTS3, ARAP2-AS1, STAB1, ADGRL1, CCDC86, ENSG00000260000, RAD23A, ZBED3-AS1, MTX3,
ENSG00000239559, AL118558.3, SMUG1, RHCG, TMEM41A, FIBCD1, CERS6, ENSG00000204253, ENSG00000256950, AP001180.4, AC008581.1, MIR185, ENSG00000266960, CA4, DCTN4, ENSG00000276087, ERCC4, CNKSR2, NEDD4L, FGFR3, DNAJB1, MARCHF10-DT, ZBTB10, KCNQ1OT1, ZNF804A,
ENSG00000223478, RASAL1, SNAPIN, SP2, TIMM21, EFCAB14, ZNF362, TUBB8P8, CHRDL1, PHACTR4, Z99774.1, METTL24, GPBAR1, TMEM132D, NAMPT, RBM39, FAM149B1, NDFIP2, PECR, ADAMTS20, ENSG00000249360, OR8J1, BRD9, SLC2A11, AC008622.2,
TAFA2, FIS1, SNTG2, DESI1, AC079834.2, CSNK1A1, CDH23-AS1, FBXL3, ENSG00000279239, ADPGK-AS1, ENSG00000236180, DNMT1, VASP, RAD17, ENSG00000267179, VPS4A, TERF2, PLSCR4, USH1C, RPL7L1, FAM174A-DT, PLEKHG4, ITGB2, PKM, NDUFB7,
MIR4498, ENSG00000230555, ENSG00000220483, DCLRE1A, ZNF184, SLC5A12, NUB1, Z93930.2, AP001020.2, RSL24D1, TPRG1, SEC63, DYNLL1, FGR, ENSG00000235549, DPEP3, DNAJC22, PRPSAP1, MIR520G, CYCSP52, ENSG00000254240, TEX56P, CKAP2, PHOSPHO1, PTPRB,
RABL2A, CARMIL3, REPS2, PTPN4, C8orf90, SPINT2, ENSG00000250564, GAS2L3, GYS1, ENSG00000250600, GAS5, LINC01331, BICD2, DCUN1D4, EIF4E2, TIA1, UGCG, TPI1, HOOK1, PHKA2, CDCA5, CALM3, PDZK1IP1, ANKRD20A5P, C3orf52,
KRI1, RGS9BP, RNF112, PCF11, ENSG00000273345, PIN4, PTPRZ1, IFITM1, ANKRD36B, SLC16A5, RPL21P126, BRWD3, GTPBP8, NUCB1, RABEP1, PGAM1, SHROOM1, GCLC, CHRD, AL590440.1, POGLUT3, INTS6-AS1, KLC4, FOXA2, COTL1,
AKR7A2, RNASEK, RWDD4, ENSG00000140650, ZBED6, ADRA1A, AC009495.3, ENSG00000235748, SEC61G-DT, PTPRG, MAF, NUDT17, GDPD5, TOPBP1, ACTA1, EML3, VIL1, RN7SL122P, ZNF233, ENSG00000279711, CORO1A, GALT, SNORA13, PHLDA1, LRRC23,
ACYP2, GLUD1P3, SLC7A10, NPR2, AIMP2, PIP5K1C, ITGAM, TMEM229B, ENSG00000239985, BFSP2, FAM221A, AC013394.1, AL031710.2, ORC3, SLX4IP, ENSG00000279875, USP34-DT, ZNF470-DT, RNA5SP21, NUMA1, AC073050.1, RUSC1-AS1, MOCS2-DT, WRAP73, ADGRG1,
SH3GL2, CDC27, UBE2D4, LOC105371022, TMCO6, ZNF528-AS1, C1orf226, FGF5, DDX39B, EIF4E, CCDC68, VPS13D, PRMT2, ENSG00000233313, AP000282.1, JOSD1, MT-CYB, DYNLT5, ENSG00000258285, ABCG2, SCN8A, ADRM1, TGFBR3L, NCF4, U7,
SFXN4, HSPA4L, TBC1D14, TRPM4, CCDC13-AS1, TRAF3IP2-AS1, ISLR2, SLCO3A1, AKR1B1, AREG, C5orf34, PITPNC1, CREG1, NCAN, ACTL6B, ENSG00000249996, SPAG5, FTCD-AS1, CREB3L4, REXO4, ENSG00000235489, WDR77, CGGBP1, FANCG, CAMKK1
